Organism: Homo sapiens
Source: DrugCentral

Targets (7):
- CHRNA1 (cholinergic receptor nicotinic alpha 1 subunit): antagonist; mechanism of action; ion channel
- CHRNA2 (cholinergic receptor nicotinic alpha 2 subunit): ion channel
- CHRNA4 (cholinergic receptor nicotinic alpha 4 subunit): ion channel
- CHRNB1 (cholinergic receptor nicotinic beta 1 subunit): antagonist; mechanism of action; ion channel
- CHRNB2 (cholinergic receptor nicotinic beta 2 subunit): ion channel
- CHRNB4 (cholinergic receptor nicotinic beta 4 subunit): ion channel
- CHRND (cholinergic receptor nicotinic delta subunit): antagonist; mechanism of action; ion channel

Compound: pipecuronium
